Phenotype: increased anti-insulin autoantibody level
Species: Mus musculus
Database: Mouse Genome Informatics, Mammalian Phenotype annotations of single-gene genotypes
Description: elevated level of antibodies to insulin present in the sera
Identifier: MP:0002869
Parent terms: is a increased autoantibody level

Genes whose perturbation gives this phenotype (5):
- Syk (spleen tyrosine kinase): Syk<tm2.1(ZAP70)Fkfr>/Syk<tm2.1(ZAP70)Fkfr> PMID:22728826
- Nfkbia (nuclear factor of kappa light polypeptide gene enhancer in B cells inhibitor, alpha): Nfkbia<tm1.1Pjc>/Nfkbia<tm1.1Pjc> PMID:20696914
- Irak3 (interleukin-1 receptor-associated kinase 3): Irak3<tm1Flv>/Irak3<tm1Flv> PMID:24696448
- Ins2 (insulin II): Ins2<tm1Jja>/Ins2<tm1Jja> PMID:12925730
- Ptpn22 (protein tyrosine phosphatase, non-receptor type 22 (lymphoid)): Ptpn22<tm1.1Draw>/Ptpn22<tm1.1Draw> PMID:23619366
